GO term: Rad51B-Rad51C-Rad51D-XRCC2 complex
Species: Saccharomyces cerevisiae S288C
Database: Gene Ontology annotations
Description: A DNA recombinase mediator complex that contains the Rad51 paralogs RAD51B, RAD51C, RAD51D, and XRCC2, or orthologs thereof.
Identifier: GO:0033063
Synonyms: BCDX2 complex
Parent terms: is a DNA recombinase mediator complex; is a nuclear protein-containing complex
Aspect: cellular component
Evidence codes: IBA biological aspect of ancestor

Genes annotated directly (1):
- RAD55 (putative DNA-dependent ATPase RAD55): part of, IBA
